Organism: Homo sapiens
Source: Enrichr library Rummagene signatures
Set type: gene sets mined from supplementary tables of open-access papers
Resource: https://rummagene.com/

Labelled up (1619):
ABCC5, ABCD3, ABHD17C, ABHD18, ACBD3, ACER3, ACIN1, ACKR3, ACSL4, ACTA2, ACTC1, ACTR2, ACVR1C, ADAMTS1, ADAMTS6, ADAMTS9, ADCY3, ADGRB2, ADGRG1, ADGRL3, ADHFE1, ADI1, ADM, ADNP, AFF3,
AFF4, AFTPH, AGAP1, AGFG1, AGO2, AGRN, AGT, AGTR1, AHI1, AHNAK2, AHRR, AIFM1, AIG1, AIMP1, AK2, AK8, AKR1C1, AKR1C2, AKR1C3, AKR1C4, ALCAM, ALDH2, ALDH3A2, ALDH3B1, ALDH6A1,
ALDH8A1, ALG13, ALKAL2, ALMS1, AMIGO2, ANAPC10, ANAPC5, ANGPT1, ANK1, ANKH, ANKRD10, ANKRD12, ANKRD28, ANKS1B, ANP32A, ANP32CP, ANP32E, ANTXR1, AOPEP, AP1S2, AP3B1, AP3M2, APC, APOC4, APOOL,
ARB2A, ARFGEF3, ARG2, ARHGAP5, ARHGEF10L, ARHGEF2, ARHGEF40, ARHGEF7, ARID1B, ARID4B, ARID5B, ARIH1, ARL10, ARL15, ARMC8, ARMC9, ARMCX2, ARNT, ASAP1, ASB3, ASH1L, ASPM, ATF2, ATF3, ATN1,
ATOH8, ATP11C, ATP13A3, ATP1B1, ATP2A2, ATP2C1, ATP6V0A2, ATP6V0E1, ATP6V1G2, ATP8B1, ATRNL1, ATRX, ATXN1, ATXN2, ATXN3, AVIL, AZIN1, B2M, B4GALT1, BACH2, BAG5, BCL10, BCL6, BCL7A, BCL9L,
BCOR, BDP1, BEX1, BEX2, BEX3, BHLHE41, BICD1, BLOC1S5, BLTP2, BLZF1, BMP2, BMPR2, BNC2, BNIP3, BOC, BOD1L1, BOLA2, BOLA2B, BPI, BST2, C1GALT1C1, C1RL, C2CD4A, CA12, CABIN1,
CACHD1, CACNA1C, CADM1, CADM2, CALD1, CAMK1D, CAMK2N1, CAMLG, CAPN2, CAPZA1, CASK, CBL, CBX3, CBX5, CC2D2A, CCDC121, CCDC136, CCDC152, CCDC181, CCDC80, CCDC82, CCDC91, CCL2, CCL5, CCN4,
CCT4, CCT8, CD24, CD46, CD47, CD59, CDC14A, CDC14B, CDC14C, CDC42SE2, CDCA7, CDH2, CDH24, CDH6, CDHR3, CDK13, CDKL2, CDKL3, CDON, CDS2, CEACAM1, CEACAM5, CEACAM6, CEACAM7, CELSR3,
CEMIP, CENPI, CEP152, CEP295, CEP68, CEP95, CERT1, CFAP44, CFH, CFHR1, CFHR2, CFLAR, CGAS, CHD2, CHODL, CHRDL1, CHRM3, CHST11, CHURC1-FNTB, CIAO1, CIC, CIDEC, CLCA2, CLCN5, CLDN20,
CLDND1, CLIC4, CLK4, CLN8, CLOCK, CMPK2, CMTM8, CNIH4, CNKSR3, CNOT2, CNOT3, CNTN4, CNTNAP2, CNTNAP3, CNTNAP3B, CNTNAP3C, COBLL1, COL12A1, COL13A1, COL15A1, COL1A1, COL1A2, COL3A1, COL7A1, COL8A1,
COL9A2, COMMD1, COMMD10, COPA, CORO6, COX20, CPAP, CPD, CPEB4, CR1, CR1L, CRACR2A, CREB5, CREM, CRISPLD1, CRLF3, CRLS1, CSAD, CSGALNACT1, CSMD3, CTDSP2, CTDSPL, CTNNB1, CTSO, CUL1,
CUX1, CUX2, CYB5R4, CYP1A2, CYREN, DAAM1, DACH1, DACT1, DAPK1, DAPP1, DCAF4, DCAF4L1, DCAF4L2, DCAF8, DCBLD2, DCLK1, DCLRE1C, DDAH1, DDHD1, DDIT4L, DDR1, DDX17, DDX3X, DDX42, DDX6,
DDX60, DENR, DEXI, DGKI, DHRS13, DHRS2, DHRS3, DHRS9, DHX40, DHX9, DIAPH2, DIO2, DIP2A, DIP2B, DIS3L2, DISP1, DLG5, DLGAP4, DMAC2L, DNAJB4, DNAJC6, DNAL1, DNM3, DNMT1, DNPEP,
DOCK10, DOCK11, DOCK5, DOCK9, DOK6, DRAM1, DSE, DSP, DTWD1, DUSP4, DUSP5, DYNC1LI2, DYNC2H1, DYNLRB1, DYRK2, EBF1, EBF2, ECPAS, EDIL3, EEA1, EED, EEF1D, EEF1G, EEPD1, EFNA1,
EFNA4, EFNA5, EGR1, EGR3, EHMT1, EIF2AK2, EIF3B, EIF3C, EIF3CL, EIF3M, EIF4E, EIF4E2, EIF4G1, EIF5A, EIF5AL1, ELAVL2, ELL2, ELL3, EMC3, EMILIN2, EML1, EML4, EMP2, ENO3, ENPP2,
ENY2, EPB41L2, EPG5, EPHA3, EPHA4, EPHA5, EPSTI1, ERBIN, ERC1, ERFE, ERICH1, ESCO1, ETNK1, ETV1, EVA1A, EXOC3L2, EXOC4, EXT1, EYA3, EZH2, F2R, F2RL1, FAM107B, FAM110B, FAM120A,
FAM135A, FAM13C, FAM161A, FAM162A, FAM171B, FAM217A, FAM76A, FAM76B, FAR2, FARP2, FARSB, FASTKD2, FAT3, FBN1, FBRSL1, FBXL7, FBXO32, FBXO41, FBXO42, FBXW12, FCF1, FECH, FEM1A, FER, FGFR1OP2,
FGFR2, FHDC1, FHL1, FIBIN, FILIP1L, FLCN, FLNC, FLRT2, FLRT3, FLVCR2, FMNL2, FN1, FNBP4, FNDC1, FNDC3A, FNDC3B, FNIP1, FNTB, FOLH1, FOLH1B, FOXC1, FOXO3, FRMD4A, FRY, FST,
FUBP1, FUS, FXR1, FYN, FYRD1, FZD1, FZD4, GAB1, GABARAPL1, GABARAPL3, GABRE, GALNT12, GALNT13, GALNT16, GALNT2, GALT, GAN, GART, GATA3, GATA6, GATB, GATC, GBP1, GBP2, GBP3,
GCA, GCLM, GCNT1, GCNT7, GFM1, GFRA1, GGA1, GGPS1, GIPC2, GIT1, GJA3, GK5, GLCE, GLIPR2, GLIS3, GLS, GLT8D2, GMPS, GNAI1, GNAS, GNB1, GNG2, GNL3L, GOLGA2, GOLGA4,
GOLIM4, GOPC, GOSR2, GPATCH2L, GPBP1L1, GPC6, GPI, GPM6B, GPNMB, GPR161, GPR37, GPR75-ASB3, GRAMD2B, GRAP, GRAPL, GRIK1, GRIPAP1, GRK5, GRM8, GSN, GTF2F1, GTF2H5, GTF3C4, GUCY1B1, GUCY2D,
GULP1, H1-2, H2AC18, H2AC19, H2AC4, H2AC8, HAUS2, HBS1L, HCN1, HEATR3, HECA, HECTD1, HECW1, HELLS, HELZ2, HERC4, HERC6, HERPUD2, HEY1, HFE, HHIP, HILPDA, HIPK2, HIPK3, HIVEP3,
HMCN1, HMGA2, HMOX1, HNRNPA3, HNRNPD, HNRNPH1, HNRNPU, HOMER1, HOMEZ, HOXA7, HOXC10, HOXC13, HPDL, HPSE, HS3ST1, HS6ST1, HSD17B12, HSDL2, HSP90B1, HSP90B2P, HSPB7, HTR2A, HTRA1, IAH1, ICE1,
ID2, ID4, IDH1, IDO1, IER5L, IFI35, IFI44, IFI44L, IFIH1, IFIT1, IFIT1B, IFIT2, IFIT3, IFNE, IFNGR1, IGFN1, IL10RB, IL17D, IL6ST, IL7, ILF3, IMMT, INCENP, INO80D, INPP4B,
INPP5A, INSYN2A, INTS4, INTS6, IP6K2, IPO11, IPO9, IQGAP1, IQGAP2, IREB2, IRF7, IRS2, ISG15, ITGA10, ITGB8, ITGBL1, ITPR1, ITPR2, ITPRIPL1, ITPRIPL2, ITSN1, JAG1, JAK1, JAM2, JPH2,
JUN, KANSL1, KANSL1L, KATNBL1, KCNIP1, KCNK3, KCNMB4, KCNQ3, KCNS3, KCNT2, KCTD12, KCTD15, KDM1A, KDM4C, KDM5A, KIF13B, KIFAP3, KIRREL1, KITLG, KLC1, KLF5, KLF9, KLHDC10, KLHL18, KLHL2,
KLHL22, KLHL24, KLHL29, KLHL42, KLHL9, KMO, KMT2C, KMT2E, KPNA4, KRCC1, L3HYPDH, L3MBTL1, LAMB1, LAMP2, LAMTOR3, LARP4, LARP6, LCA5, LDAF1, LDLRAD3, LEMD1, LEPR, LGALS3, LHX9, LIF,
LIMD1, LIN52, LINGO2, LIPA, LMO3, LNPEP, LNX1, LONP2, LPCAT4, LPP, LPXN, LRATD1, LRFN5, LRP12, LRP1B, LRRC14, LRRC40, LRRC58, LRRC69, LRRFIP2, LRRN1, LSM14A, LSS, LTV1, LUC7L3,
LURAP1L, LUZP1, LY6E, LYN, LYSMD2, LZTS1, MACF1, MACO1, MACROH2A1, MAFB, MAGED2, MALRD1, MAML2, MAN1A1, MAN1A2, MAN1C1, MANEA, MAP1B, MAP1LC3B, MAP1LC3B2, MAP3K8, MAP6D1, MAPKBP1, MARCHF7, MARCHF9,
MARCKS, MARK3, MATR3, MAVS, MBD3, MBLAC2, MBNL2, MBP, MCAM, MCF2L, MCM4, MCM8, MCTS1, ME1, ME2, MED13L, MED18, MEF2A, MEF2C, MEF2D, MEIS2, MET, METTL16, MFSD12, MFSD6,
MICAL2, MID1, MINDY1, MIS18BP1, MIX23, MKLN1, MLLT10, MMP16, MNDA, MNT, MON2, MORF4L2, MORN4, MPP1, MPP2, MRAS, MRC2, MRM1, MRPL39, MRPS18C, MSMO1, MSRB3, MSS51, MTBP, MTDH,
MTHFD1L, MTHFD2L, MTHFR, MTMR4, MTPN, MUC20, MX1, MX2, MXRA8, MYH15, MYO1B, MYO1E, MYOF, MZT1, N4BP2, N4BP2L2, NACC2, NADK, NALF1, NAMPT, NANP, NAPEPLD, NASP, NAV1, NAV3,
NBEA, NBN, NCALD, NCAM1, NCOA3, NCOA5, NDC1, NDNF, NDUFA5, NDUFAF4, NDUFB8, NDUFS8, NEBL, NECAB1, NECTIN1, NEDD9, NEGR1, NEK10, NEK7, NEXN, NFATC4, NFIB, NFKBIZ, NFX1, NGDN,
NHLRC3, NID1, NKAPD1, NLN, NLRC5, NLRP1, NMRK1, NMT2, NOCT, NOL3, NOLC1, NOTCH1, NPAT, NPR3, NPTN, NR0B1, NR2F1, NR3C1, NR4A2, NR5A2, NRDC, NREP, NRN1, NRP1, NRP2,
NSD1, NSL1, NSMAF, NSUN6, NT5C2, NT5DC1, NT5DC2, NTN4, NTNG1, NTRK3, NUAK1, NUDCD3, NUDT10, NUDT11, NUDT12, NUDT15, NUDT16, NUP58, NUTF2, NXN, OAS1, OAS2, OAS3, OASL, OBSL1,
OCIAD1, OFD1, OGT, OLFM1, OPN3, ORMDL1, OSBPL11, OSBPL8, OSBPL9, OSGIN2, OSR2, OTUD7B, P3H4, P4HA2, P4HA3, PABIR2, PABIR3, PABPC1L, PALLD, PALMD, PAN3, PANK2, PANK3, PAPPA, PAPPA2,
PAQR3, PARP10, PARP12, PARP14, PARP8, PARP9, PAXBP1, PBRM1, PBX1, PCBP2, PCBP3, PCDH10, PCDH17, PCDH18, PCDH19, PCDH20, PCDH7, PCDH9, PCDHAC1, PCED1A, PCGF2, PCGF5, PCMTD1, PCNP, PCNX1,
PCSK9, PDCD5, PDCD6, PDE1C, PDE3A, PDE4C, PDE4DIP, PDE5A, PDGFD, PDK3, PDLIM3, PDLIM7, PDP1, PDPK1, PDPK2P, PDPR, PDXDC1, PDXDC2P, PDZD2, PDZRN3, PECR, PEG10, PER3, PEX3, PFKFB4,
PGAP1, PGF, PGK1, PGLS, PGM2L1, PGM5, PGRMC2, PHACTR4, PHEX, PHF11, PHF14, PHF20, PHGDH, PHLDB2, PIAS2, PICALM, PIGT, PIGW, PIK3C3, PIK3R1, PIM1, PIN4, PITPNB, PITX1, PITX2,
PIWIL2, PJA2, PKIA, PKN2, PLA2G4A, PLAAT3, PLAC9, PLAUR, PLCB1, PLCB4, PLCL1, PLEKHA1, PLEKHA5, PLEKHM1, PLOD2, PLPP4, PLSCR1, PLXDC1, PLXDC2, PLXNA2, PLXNB2, PMAIP1, PML, PMP22, PMS1,
PNISR, PNMA2, PNPT1, POFUT4, POGLUT2, POGZ, POLA2, POLR2J, POLR2J2, POLR2J3, POP4, POU6F1, PPA2, PPARGC1B, PPDPF, PPFIA3, PPFIBP1, PPIL6, PPM1A, PPM1K, PPP1CB, PPP1R14B, PPP1R21, PPP1R3C, PPP1R9A,
PPP2R3C, PPP6R3, PPWD1, PRAG1, PRC1, PRDX2, PRELID1, PRELID2, PRKAA1, PRKAB2, PRKAR1A, PRKAR2B, PRKD2, PRKD3, PRKDC, PRKG1, PRKRA, PRLR, PROCR, PROS1, PRPF38B, PRR14L, PRRC2C, PRRX1, PRSS12,
PRSS35, PSG1, PSG3, PSG4, PSG6, PSG7, PSG8, PSG9, PSIP1, PSMD6, PSPC1, PTBP3, PTCD2, PTCRA, PTGFR, PTGIS, PTGS2, PTK2, PTN, PTP4A1, PTPN2, PTPN21, PTPN6, PTPRD, PTPRF,
PTPRG, PTPRK, PTPRO, PTX3, PUM2, PURB, PWP2, PXYLP1, PYGL, PYHIN1, QKI, QPCT, QPRT, R3HDM2, RAB11FIP1, RAB12, RAB14, RAB27A, RAB30, RAB39B, RAD23A, RAD23B, RAD51B, RAD9B, RALGAPB,
RALGPS2, RANBP2, RANBP9, RAP2B, RAPGEFL1, RAPH1, RASEF, RASGRP3, RASSF8, RBBP6, RBCK1, RBL1, RBM14, RBM14-RBM4, RBM15B, RBM25, RBM26, RBM39, RBM43, RBM6, RBMS1, RBMS3, RBMX, RBPMS, RC3H2,
RDH10, RDX, RECK, REPS1, RERE, RETREG2, REV3L, RGCC, RGMA, RGS2, RHBDD1, RICTOR, RIF1, RIGI, RIN3, RIOK3, RIPK2, RIT1, RMC1, RNASEL, RNASET2, RND2, RNF10, RNF114, RNF128,
RNF144A, RNF213, RORA, RPAIN, RPGRIP1L, RPL17, RPL35A, RPL37, RPL37A, RPL37AP8, RPRD2, RPS11, RPS6KA2, RSAD2, RSF1, RSPH10B, RSPH10B2, RSPO3, RSPRY1, RSRP1, RTN4, RUBCNL, RUFY2, SACS, SALL2,
SAMD11, SAMD9L, SAMHD1, SAP18, SAP30L, SAR1B, SARM1, SATB1, SBF1, SCAF4, SCAMP1, SCAMP5, SCARA5, SCD, SCFD1, SCRN3, SCYL3, SDAD1, SDC2, SEC14L2, SEC22C, SEC24A, SEC24D, SEL1L, SEMA3A,
SEMA3F, SEMA4F, SEPTIN10, SEPTIN7, SERINC4, SERP1, SERPINB1, SERTAD2, SESN2, SETBP1, SETD5, SETD7, SEZ6L2, SF1, SFRP1, SFRP2, SFT2D1, SFT2D3, SGCB, SGSM2, SGTA, SH3D19, SH3PXD2A, SHFL, SHISA5,
SHOX2, SIAH1, SIGIRR, SIK3, SIM2, SIPA1L1, SIPA1L2, SIRPA, SIRT2, SIRT6, SKI, SKIC3, SKIL, SLAIN2, SLC12A2, SLC12A8, SLC15A3, SLC16A14, SLC19A2, SLC1A2, SLC1A6, SLC20A1, SLC25A13, SLC25A16, SLC25A29,
SLC25A36, SLC25A37, SLC30A7, SLC33A2, SLC35D1, SLC35D2, SLC35D4, SLC38A1, SLC38A9, SLC39A10, SLC39A6, SLC41A3, SLC45A4, SLC47A1, SLC47A2, SLC4A4, SLC5A3, SLC6A15, SLC6A6, SLC7A11, SLC8A1, SLCO1C1, SLCO3A1, SLFN5, SLFNL1,
SLIT2, SLITRK4, SLITRK5, SMAD2, SMARCA2, SMC4, SMCHD1, SMG1, SMU1, SNAPC3, SNCA, SND1, SNED1, SNRNP27, SNRNP70, SNTB1, SNTG1, SNX9, SOBP, SOCS2, SOCS4, SON, SORBS2, SORBS3, SOX12,
SOX4, SOX6, SOX9, SP100, SP110, SP2, SPACA6, SPAG4, SPATS2L, SPCS2, SPDYE4, SPG21, SPIDR, SPOCK3, SREK1, SRGAP1, SRGAP2, SRP68, SRPK2, SRPRA, SRPX2, SRSF1, SRSF3, SRSF4, SRSF7,
SS18, SS18L1, SSBP1, SSBP2, SSH1, SSH3, ST6GALNAC3, ST6GALNAC5, ST8SIA1, ST8SIA2, STAG2, STARD4, STAT1, STAT2, STC1, STMN1, STON2, STRAP, STT3B, STX16, STX2, STXBP4, SULF2, SUN2, SUPT16H,
SUPT7L, SVIL, SYBU, SYDE2, SYF2, SYNE2, SYNGR3, SYNPO2, SYNRG, SYS1, SYT11, SYTL2, TACC1, TACC2, TAF15, TAF1C, TAF9B, TAMM41, TAP1, TAP2, TASOR2, TBC1D8, TBX4, TCAIM, TCF4,
TDO2, TEAD1, TEFM, TENM2, TENT2, TET2, TFG, TFRC, TGFB1, TGFB2, TGFB3, TGFBR1, THEMIS2, THG1L, THRAP3, TJP1, TK2, TLCD1, TLE4, TLN1, TLR3, TM2D1, TM4SF1, TM7SF3, TMED9,
TMEFF2, TMEM108, TMEM131L, TMEM165, TMEM192, TMEM200A, TMEM200B, TMEM25, TMEM267, TMEM41A, TMEM45A, TMEM47, TMEM50B, TMEM64, TMEM70, TMEM80, TMEM87B, TMEM94, TMSB15A, TMTC1, TMTC3, TNFRSF11B, TNIK, TNPO1, TNRC6A,
TOB1, TOP1MT, TOX, TOX2, TPBG, TPM1, TPM4, TPPP, TPR, TRA2A, TRAPPC10, TREX1, TRIB2, TRIM13, TRIM14, TRIM25, TRIM26, TRIM50, TRIM52, TRIM56, TRIM69, TRIM9, TRIO, TRIOBP, TRIR,
TRMT10B, TRMT13, TRNP1, TRNT1, TRO, TRPC3, TRPS1, TSHZ1, TSLIG3A, TSLP, TSPAN9, TSR1, TTC28, TTC39B, TTC39C, TTL, TTLL3, TTN, TULP3, TXNIP, TXNL1, TXNRD1, TYMP, U2AF1, UACA,
UBAC2, UBE2B, UBE2D3, UBE2E1, UBE2I, UBE2J1, UBE2L6, UBE3C, UBQLN2, UBXN2A, UGT8, UHMK1, UNK, UQCC5, UQCRC2, USO1, USP15, USP18, USP25, USP31, USP34, USP36, USP38, USP41P, USP47,
USP6NL, USP9X, UTP23, VAV3, VCAN, VEGFA, VEGFB, VGF, VGLL4, VMA12, VMP1, VPS13A, VPS13B, VPS13C, VPS53, VSIG10, WARS1, WASHC4, WASL, WDFY1, WDR17, WDR27, WHRN, WNK1, WNT5A,
WSB1, WSB2, WTAP, WWP1, WWTR1, XAF1, XPNPEP3, XPO1, XRCC5, XYLT1, YAF2, YME1L1, YTHDC1, YWHAH, YY2, ZBED3, ZBED5, ZBTB16, ZBTB35, ZBTB38, ZBTB43, ZBTB47, ZC2HC1A, ZC3H7B, ZC3H8,
ZC3HAV1, ZCCHC2, ZCCHC3, ZCCHC7, ZDHHC21, ZDHHC8, ZEB1, ZFAND6, ZFP36L1, ZFR, ZIC4, ZKSCAN1, ZMYND8, ZNF117, ZNF12, ZNF146, ZNF207, ZNF221, ZNF235, ZNF277, ZNF280C, ZNF284, ZNF287, ZNF292, ZNF354A,
ZNF382, ZNF385B, ZNF397, ZNF398, ZNF407, ZNF445, ZNF469, ZNF48, ZNF486, ZNF490, ZNF503, ZNF506, ZNF518A, ZNF526, ZNF551, ZNF557, ZNF558, ZNF580, ZNF595, ZNF638, ZNF655, ZNF670, ZNF679, ZNF7, ZNF708,
ZNF711, ZNF716, ZNF718, ZNF722, ZNF726, ZNF728, ZNF732, ZNF735, ZNF780A, ZNF780B, ZNF791, ZNF800, ZNF846, ZNF880, ZNF90, ZNFX1, ZNHIT6, ZYG11B, ZYX

Gene list: PMC4525211-ncomms8743-s6.xls-Sheet1-The Up And Down Regulated Genes From EZH2si And MEG3si Were Selected By Fold Change 2 -2
Study: PMC4525211
